ALK2 signaling events
Rattus norvegicus, NCI-Nature Pathway Interaction Database, Enrichment Map gene sets

Note: members projected from human orthologs

Genes (11):
Acvr1, Amh, Amhr2, Bmp7, Bmpr2, Fkbp1a, Smad1, Smad4, Smad5, Smad9, Tlx2
